# Breast_Man05_15genes_ER

Organism: Homo sapiens
Source: GeneSigDB
Tissue: Breast
Study organism: Human
Platform: Custom cDNA Array
Source paper: PMID 15692763, Table11

Table 1. Comparison of gene expression frequencies between ER (-) and ER (+) cells

Genes (13):
- BAX (BCL2 associated X, apoptosis regulator)
- CASP9 (caspase 9)
- CD44 (CD44 molecule (IN blood group))
- CDC25A (cell division cycle 25A)
- CDH1 (cadherin 1)
- CDKN2A (cyclin dependent kinase inhibitor 2A)
- CFLAR (CASP8 and FADD like apoptosis regulator)
- EGFR (epidermal growth factor receptor)
- IFNA1 (interferon alpha 1)
- NFKB1 (nuclear factor kappa B subunit 1)
- NME4 (NME/NM23 nucleoside diphosphate kinase 4)
- TIMP1 (TIMP metallopeptidase inhibitor 1)
- TNF (tumor necrosis factor)
